Phenotype: Seizure precipitated by febrile infection
Species: Homo sapiens
Database: Human Phenotype Ontology gene annotations
Description: Any form of seizure occurring at the time of a fever (temperature at or above 38.0 degrees Celcius) without infection of the central nervous system, and without an alternative cause such as severe metabolic derangement, occurring at any age.
Identifier: HP:0032894
Synonyms: Fever induced seizure
Parent terms: is a Infection-related seizure
Child terms with annotated genes: Febrile seizure (within the age range of 3 months to 6 years) (172); Febrile seizure outside the age of 3 months to 6 years (1)

Genes with this phenotype in their diseases (1):
- ADORA2A (adenosine A2a receptor): Acute encephalopathy with biphasic seizures and late reduced diffusion (ORPHA:363549, frequent)

Further genes annotated to more specific terms (171):
CPA6 SPTAN1 TAF4 PCDH19 SLC25A12 GABRA1 NPRL2 GRIN1 KCNQ3 TSEN15 HMBS LRRC7 ARX JRK ASXL2 FDXR SCN8A YWHAZ OTUD7A CLCN2 TSEN34 SCN3A GRM7 CAMK2A HS6ST2
GRIA2 GABRD PIGP HNRNPR NPRL3 PNKP HERC2 KCNQ2 MBOAT7 KCNJ6 TSEN54 SCN1B DPYD EFHC1 KMT5B CASR AP4S1 SLC6A1 KCNA1 MAF MSL2 GAMT AMFR CHD8 HCN2
UGGT1 RHOBTB2 TSEN2 POGZ RFX7 TMEM63B AGO1 SCN9A HIVEP2 PEPD SATB2 GPT2 PAN2 EMC10 NAV3 CNKSR2 CRELD1 AUH ACADM GNAO1 SCN1A ZFHX3 WAC PIGH SLC13A3
STX1B NFIX ATP6V1A PSMB9 GABRB3 BCKDK WDR26 GLS RNU12 NOTCH3 KCTD7 PIGQ CACNA1H DEPDC5 TBCD RSRC1 SYNGAP1 DMXL2 MBD5 TRIT1 ATP6V0C SRPX2 LGI1 GATM SLC44A1
MT-TK TBC1D24 COG4 SETBP1 INPP4A GALC DTYMK EHMT1 NEUROD2 PTH1R AASS LMNB1 SPTBN1 CDKL5 RNU2-2 SPOUT1 SLC2A1 GTF3C3 PPP2R5C DYRK1A DNMT3A GON4L SLC32A1 FGF13 GNB1
RFX5 ADGRV1 GRIN2A HCN1 SIK1 ATP1A2 TRIM8 UBR5 APP ERLIN2 CEP85L NEXMIF VPS11 CASK CHD2 CPLX1 PRRT2 SLC25A22 GABRG2 PGAP2 GABRA3 MVK ALDH4A1 JKAMP AP2M1
ABHD16A WDR11 UNC13A KDM6B PGBD5 RPL10 SCN2A RNU5B-1 CACNA1E SLC35C1 SDHB FBXO28 CILK1 DPP9 CACNA1A PIGA KCNA2 FAR1 CACNB4 SEPSECS THUMPD1
